Diseases of glycosylation
Homo sapiens, Harmonizome dataset Reactome Pathways 2014

Link: http://www.reactome.org/PathwayBrowser/#/R-HSA-3781865
Set type: pathway

Genes (227):
GFPT1, NEU4, SEC24A, ST3GAL2, NANP, CSGALNACT2, MGAT5, PRKCSH, CHPF2, GUSB, NEU3, B3GALT6, OMD, CHST6, CMAS, DHDDS, HSPG2, DOLPP1, SDC4, B3GNT2, MGAT1, SEC13, NDST4, NEU2, DDOST,
ST8SIA6, MAN1B1, CANX, ST6GALNAC2, HS3ST2, HEXA, GANAB, ALG10B, CSPG5, B3GAT3, B3GNT1, DPM3, DSEL, SEC24B, NEU1, DCN, HS2ST1, GMPPA, BGN, VCAN, CTSA, DPM1, TUSC3, EDEM2, NANS,
STAB2, CHST13, ST8SIA3, CSGALNACT1, MGAT4B, ST3GAL4, MANEA, MAN1A2, HS6ST1, UGGT1, SLC26A1, ST6GALNAC6, GLB1L, B3GNT4, ALG13, SEC24D, OGN, B3GAT2, IDS, MPDU1, ALG10, LUM, MCFD2, SAR1B, GFPT2,
ALG14, RPN2, FMOD, SEC23A, RPN1, ABCC5, PDIA3, PAPSS1, CHSY3, SDC3, CHPF, MAN1C1, CHST15, ST6GALNAC1, DSE, B4GALT3, UST, GPC2, B4GALT4, HS6ST2, ALG9, CHST12, SLC35B2, SLC17A5, ALG8,
PMM1, NPL, NDST3, B4GALT5, B4GALT1, HPSE, HAS1, CHST3, GXYLT1, MAN2A2, LMAN1, ST6GALNAC4, SDC2, MAN2A1, ST6GALNAC5, ST8SIA5, DPM2, CALR, PGM3, B3GNT3, MGAT4C, ST3GAL1, SLC9A1, HYAL3, DOLK,
ALG3, CHST7, HPSE2, HS3ST1, CSPG4, CHST1, SRD5A3, CHST9, B4GALT7, ALG1, MGAT2, HS3ST6, PMM2, NDST1, SLC26A2, ST3GAL3, GNPNAT1, ST6GALNAC3, SLC35B3, RFT1, ALG12, MGAT4A, KERA, B4GALT6, NCAN,
ALG5, CHSY1, ST6GAL1, ALG2, B4GALT2, NDST2, ALG6, B3GAT1, STT3A, CHP1, GLCE, ST8SIA2, HAS3, MVD, MGAT3, IDUA, SEC24C, ST3GAL6, HYAL1, HS3ST3A1, HS3ST5, HS3ST4, PRELP, MLEC, GNS,
SEC31A, MPI, EDEM1, GPC1, SGSH, GPC5, MAN1A1, SDC1, PREB, EXT1, CHST5, ALG11, FUT8, MOGS, GPC3, EXT2, ST8SIA4, HS6ST3, ST8SIA1, ST3GAL5, LYVE1, DAD1, GXYLT2, SLC35D2, ARSB,
DPAGT1, HAS2, CHST11, NAGLU, B3GNT7, ACAN, GNE, CHST2, AGRN, ST6GAL2, GPC4, HMMR, SLC35A1, GLB1, HYAL2, HEXB, EDEM3, HS3ST3B1, BCAN, UGGT2, MAGT1, CHST14, GPC6, UAP1, PAPSS2,
CD44, GMPPB
